Organism: Mus musculus
Source: miEAA, GO Annotations indirect mature

microRNAs (1):
mmu-miR-487b-3p

microRNA set: interleukin-33 receptor binding (GO:0002112)
